Organism: Homo sapiens
Source: Enrichr library Rummagene kinases
Set type: gene sets mined from supplementary tables of open-access papers
Resource: https://rummagene.com/

Genes (23):
- LRP4 (LDL receptor related protein 4)
- PLXNB1 (plexin B1)
- CSF1 (colony stimulating factor 1)
- P2RX4 (purinergic receptor P2X 4)
- ROR2 (ROR family WNT receptor 2)
- TEK (TEK receptor tyrosine kinase)
- SYNGAP1 (synaptic Ras GTPase activating protein 1)
- L1CAM (L1 cell adhesion molecule)
- TNFSF11 (TNF superfamily member 11)
- EGFR (epidermal growth factor receptor)
- FGFRL1 (fibroblast growth factor receptor like 1)
- SLC7A3 (solute carrier family 7 member 3)
- THY1 (Thy-1 cell surface antigen)
- BST2 (bone marrow stromal cell antigen 2)
- ENG (endoglin)
- P2RX7 (purinergic receptor P2X 7)
- CDH13 (cadherin 13)
- IGF1R (insulin like growth factor 1 receptor)
- NPTN (neuroplastin)
- TCTN1 (tectonic family member 1)
- CDH2 (cadherin 2)
- ITGA1 (integrin subunit alpha 1)
- TSPAN6 (tetraspanin 6)

Gene list: PMC3565968-pone.0055722.s004.xlsx-regulation Of Signal pathway-EGFR EGFR
Study: PMC3565968
